chenodeoxycholate 7-alpha-dehydrogenase (NAD+) activity
Homo sapiens, Gene Ontology annotations

Catalysis of the reaction: chenodeoxycholate + NAD+ = 7-oxolithocholate + H+ + NADH.

Identifier: GO:0106281
Parent terms: is a steroid dehydrogenase activity, acting on the CH-OH group of donors, NAD or NADP as acceptor
Aspect: molecular function
Evidence codes: IDA direct assay; IEA electronic annotation

Genes annotated directly (1):
- HSD17B10 (hydroxysteroid 17-beta dehydrogenase 10): enables, IDA PMID:12917011; IEA
